Organism: Danio rerio
Source: FishEnrichr library GO Biological Process 2018
Set type: genes annotated to a Gene Ontology biological process

Genes (23):
aplnrb, oxtra, birc5b, elavl1a, vegfc, apela, utp15, itgb1a, vegfab, vegfaa, pgfb, vegfd, aggf1, meis1b, elmo1, mep1a.1, vegfbb, ptger3, fgf1a, egfl6, birc5a, vegfba, aplnra

Gene list: positive regulation of angiogenesis (GO:0045766)
